Disease: epidermolytic hyperkeratosis 1
Species: Rattus norvegicus
Database: Rat Genome Database disease ontology annotations
Description: An epidermolytic hyperkeratosis that is characterized in adulthood by warty flexural hyperkeratosis with fewer erosions and blisters and that usually presents at birth with erythema and blistering and that has material basis in heterozygous mutation in the keratin-1 gene (KRT1) on chromosome 12q13.
Identifier: DOID:0081358
Synonyms: EHK1
Parent terms: is a autosomal dominant disease; is a epidermolytic hyperkeratosis
Evidence codes: ISO sequence orthology

Genes annotated directly (1):
- Krt1 (keratin 1): ISO from OMIM; ISO from ClinVar PMID:10232403
